# Mre11 complex

Organism: Arabidopsis thaliana
Source: Gene Ontology annotations
Aspect: cellular component
Evidence codes: IBA biological aspect of ancestor; IEA electronic annotation; TAS traceable author statement

Trimeric protein complex that possesses endonuclease activity; involved in meiotic recombination, DNA repair and checkpoint signaling. In Saccharomyces cerevisiae, the complex comprises Mre11p, Rad50p, and Xrs2p; complexes identified in other species generally contain proteins orthologous to the Saccharomyces cerevisiae proteins.

Genes annotated directly (3):
- MRE11 (DNA repair and meiosis protein (Mre11)): part of, IEA; IBA
- NBS1 (nijmegen breakage syndrome 1): part of, IEA; IBA
- RAD50 (DNA repair-recombination protein (RAD50)): part of, TAS PMID:19918061; IEA; IBA

Identifier: GO:0030870
Synonyms: MRN complex; MRX complex; Rad50 complex; RAD50-MRE11-NBN complex; Rad50-Rad32-Nbs1 complex; RMX complex
Parent terms: is a nuclear protein-containing complex
